Disease: Lyme disease
Species: Homo sapiens
Database: Alliance of Genome Resources disease annotations
Description: A primary bacterial infectious disease that results in infection, has material basis in Borrelia burgdorferi, which is transmitted by blacklegged tick (Ixodes scapularis) or transmitted by western blacklegged tick (Ixodes pacificus). The infection has symptom fever, has symptom headache, has symptom fatigue, and has symptom skin rash called erythema migrans. If left untreated, infection can spread to joints, the heart, and the nervous system.
Identifier: DOID:11729
Synonyms: Bannwarth syndrome; Bannworth's syndrome; Lyme arthritis; Lyme borreliosis; neuroborreliosis; neurological Lyme disease
Parent terms: is a primary bacterial infectious disease; is a Tick-Borne Diseases; is a Borrelia Infections
Evidence codes: IEA electronic annotation; IEP expression pattern

Associated genes (7):
- CD40 (CD40 molecule): marker, IEP PMID:16463218
- CD40LG (CD40 ligand): marker, IEP PMID:16463218
- CCL20 (C-C motif chemokine ligand 20): marker, IEP PMID:23371320
- CCL2 (C-C motif chemokine ligand 2): marker, IEP PMID:16358960
- IL1B (interleukin 1 beta): implicated via orthology, IEA based on Il1b (Rno)
- PLAUR (plasminogen activator, urokinase receptor): marker, IEP PMID:19461880
- CXCL8 (C-X-C motif chemokine ligand 8): marker, IEP PMID:24239846
